microRNA set: P2ry1
Species: Mus musculus
Database: miEAA, miRTarBase mature

microRNAs (4):
mmu-miR-1192, mmu-miR-320-3p, mmu-miR-340-5p, mmu-miR-495-3p
